Organism: Homo sapiens
Source: Harmonizome dataset CTD Gene-Chemical Interactions
Set type: chemical
Association: gene-chemical associations by manual literature curation
Measurement: association by literature curation

Genes (120):
ABCB1, ACHE, AGT, AHR, AKT1, ALPL, AREG, ATF2, ATF4, ATP5F1A, BAX, BDNF, BMI1, CASP3, CAT, CBR1, CCL17, CCL2, CCL22, CCL5, CCN2, CCND1, CD14, CDH1, CDH2,
CDKN1A, CHRNA9, CHRND, CKMT1B, CLU, CP, CPOX, CRP, CSF2, CXCL1, CXCL2, CXCL8, CYCS, CYP1A1, CYP1A2, CYP2E1, DLD, EDNRB, EGF, EGFR, EGR1, EIF2A, EIF2AK3, F7, FGA,
FGF2, FN1, GADD45B, GPX4, GSR, HBEGF, HDAC2, HGF, HMOX1, HSP90AA1, ICAM1, IGF1, IL1B, IL6, JUN, KRAS, KRT18, KRT7, KRT8, LEP, MAOA, MAOB, MAPK1, MAPK3, MMP1,
MMP2, MMP9, MPO, MRAS, NAT2, NECTIN4, NFE2L2, NFKBIA, NOS2, NQO1, NR4A1, PDGFA, PLAT, PON1, POU5F1, PRKCA, PRSS1, PTH, RELA, RPS6KB1, SCARB1, SCT, SDHA, SELE, SERPINE1,
SFTPA1, SIRT1, SIRT2, SIRT4, SLC39A8, SOD2, STAT3, TGFA, TGFB1, TIMP3, TNF, TP53, TRPA1, UCP2, VCAM1, VCL, VDAC1, VEGFA, VIM, XPC

Set: Smoke
Link: http://ctdbase.org/detail.go?type=chem&acc=D012906
